# Cystadenocarcinoma, Serous

Organism: Homo sapiens
Source: DisGeNET, all sources
Class: Neoplastic Process

Score 0.1 to 0.3 (1):
TP53

Score below 0.1, mostly text-mined (109):
BRCA1, ERBB2, BRCA2, ESR1, CDKN2A, CTNNB1, MAGEA1, NEU1, PGR, PTEN, PTGS2, HNF1B, VEGFA, PAX8, NEURL1, DDIT4, MAGED4B, MAGED4, H3P10, ABCA4, AHR, AKT1, ALK, AMH, APOA1,
AQP1, AQP5, AR, BMAL1, ASNS, BCL2, BRAF, CA2, SLC25A20, CALB2, CDK2, CEACAM5, CEACAM3, CEACAM7, CLDN4, CLDN3, DAB2, DHCR24, TYMP, EGF, EGFR, EPHA1, EPHB3, FLNA, NR5A2,
GATA6, GPX3, HDAC1, IFI27, IGF2, CD82, KRAS, MAGEA3, MGMT, MLH1, NCAM1, NME1, P2RX5, POLH, PPP2R1A, MAP2K7, PSG2, PSMD9, CCL25, SHBG, SPARC, SPP1, SYP, TNXB, PROM1,
MBD2, PDCD5, SCO2, SRA1, TUBB3, ZNRD2, DCTN6, CCR9, UBE2C, RASSF1, GALNT6, SIRT1, PRAME, PSD4, LPAR3, PDCD4, CD274, TMED7, WT1-AS, HDAC7, KRT20, FBXW7, LIMS2, SOX7, SLC22A16,
MUC16, LIMS3, ARAP1, TICAM2, LIAT1, LIMS4, TMED7-TICAM2, LOC110806263, H3P23

UMLS: C0206701
